Organism: Homo sapiens
Source: Harmonizome dataset NURSA Protein Complexes
Set type: protein complex
Association: protein-protein complex associations by identification of protein in complex recovered using IP-MS
Measurement: protein complex by immuno-precipitation followed by mass spectrometry

Genes (203):
KPNB1, RIC8A, DDX3Y, KIFC1, FASN, NTPCR, DIDO1, PLOD3, NHSL3, GTPBP1, SMC1A, TUBB4B, WAC, TOP2B, TUBB3, IQGAP1, RPLP2, PHGDH, MATR3, FLNA, DNM2, FKBP15, SEPTIN2, AK2, PRDX2,
DDX50, RUVBL2, CKAP5, HSP90B1, CNOT1, IARS1, DCD, PKM, CNOT3, SCAF8, PARP1, ACTL6A, GCN1, MYO18B, RPL23A, U2AF2, CCT5, RBM39, RNF40, HNRNPC, ACTBL2, GTF3C3, HELLS, RPL11, H2AC8,
EEF1A2, EPRS1, HNRNPD, HSP90AB1, RACGAP1, DDX17, PTBP1, DDX42, MTA2, CEP170, RFC1, GTF3C5, U2AF1, MSH2, RPLP1, HLTF, CTNND1, TUBA4A, GTF2I, SMARCC2, UBA5, PCBP2, NELFA, TRIM28, RPL18,
HSPD1, EEF1A1, HDAC1, DDX21, NELFCD, NACA, HNRNPH1, RFC2, SYMPK, EIF2S1, SLX9, EIF4G1, TUBA1B, DIAPH1, HSPB1, TUBB, LMNA, WDR5, GATAD2A, UBE2T, RFC4, TAF5L, RUVBL1, NIBAN2, TNPO2,
KIF23, RPL22, RPS8, CCT2, XPO1, ACTC1, DDX47, S100A9, API5, CNOT9, PSMC6, TOP2A, CLASP1, NUDC, ARFGAP2, JUP, MSH6, RPS18, HSPA6, TARDBP, NDRG1, H2BC10, RPL9, TPR, ENO3,
NAT10, DDX39A, PIAS2, HNRNPA1, RRM2, RNF20, HSPA9, SRSF3, RPS3, DSP, DSG1, DDX3X, TUBA3E, DHX9, SMC3, RPL7, RAD50, RAB6A, DDX5, ARHGEF1, HLA-A, CCT6A, VCP, SEPTIN9, HNRNPF,
TRIP13, HNRNPM, HSPA8, YWHAE, NSUN5, HNRNPK, HNRNPA2B1, PCBP1, IPO7, HSPA1B, OXSR1, ALYREF, CNOT12, RPL8, HNRNPH2, SNRPD3, ZBTB39, EIF4A3, FANCI, NUMA1, DHX15, RIF1, DDX19A, UBAP2L, RPS16,
CLASP2, MOB1A, UBE2K, RAB33B, HSPA5, HMG20B, INTS1, SMC2, AFF4, PRDX6, RPS27A, ZNF609, CCT3, RPL19, AIP, EIF4A2, UBE2A, ANLN, SMARCA4, RBBP4, SEPTIN10, TBC1D15, COPZ1, SMARCE1, RPLP0,
HNRNPU, HSP90AA1, VIM

Gene list: BL3314 (RNF40)
